# Bone_Marrow-erythroid progenitor

Organism: Homo sapiens
Source: Harmonizome dataset Tabula Sapiens Gene-Cell Associations
Set type: cell type
Association: gene-cell type associations by differential expression of gene across cell types
Measurement: gene expression by RNA-seq

erythroid progenitor from bone marrow associated with CL_0000038 (Tabula Sapiens)

Genes (100):
- GFI1B (growth factor independent 1B transcriptional repressor)
- RFESD (Rieske Fe-S domain containing)
- RHCE (Rh blood group CcEe antigens)
- FAM178B (family with sequence similarity 178 member B)
- MFSD2B (MFSD2 lysolipid transporter B, sphingolipid)
- KLF1 (KLF transcription factor 1)
- ANK1 (ankyrin 1)
- RHAG (Rh associated glycoprotein)
- CYTL1 (cytokine like 1)
- CA1 (carbonic anhydrase 1)
- GAD1 (glutamate decarboxylase 1)
- SLX1B (structure-specific endonuclease subunit SLX1B)
- GYPE (glycophorin E (MNS blood group))
- ADD2 (adducin 2)
- GATA1 (GATA binding protein 1)
- EEF1G (eukaryotic translation elongation factor 1 gamma)
- MLC1 (modulator of VRAC current 1)
- RHD (Rh blood group D antigen)
- SLC10A4 (solute carrier family 10 member 4)
- TSFM (Ts translation elongation factor, mitochondrial)
- AHSP (alpha hemoglobin stabilizing protein)
- HMBS (hydroxymethylbilane synthase)
- FAM124B (family with sequence similarity 124 member B)
- ANKLE1 (ankyrin repeat and LEM domain containing 1)
- PPAN-P2RY11 (PPAN-P2RY11 readthrough)
- HEMGN (hemogen)
- MRPS24 (mitochondrial ribosomal protein S24)
- KEL (Kell metallo-endopeptidase (Kell blood group))
- CR1L (complement C3b/C4b receptor 1 like)
- MINPP1 (multiple inositol-polyphosphate phosphatase 1)
- CDT1 (chromatin licensing and DNA replication factor 1)
- MIX23 (mitochondrial matrix import factor 23)
- HPDL (4-hydroxyphenylpyruvate dioxygenase like)
- CENPU (centromere protein U)
- PRSS57 (serine protease 57)
- SMIM1 (small integral membrane protein 1 (Vel blood group))
- HBZ (hemoglobin subunit zeta)
- SYNGR1 (synaptogyrin 1)
- CCNB2 (cyclin B2)
- WDR83OS (WD repeat domain 83 opposite strand)
- KCNH2 (potassium voltage-gated channel subfamily H member 2)
- AMT (aminomethyltransferase)
- GSTM1 (glutathione S-transferase mu 1)
- TREX1 (three prime repair exonuclease 1)
- SLC22A16 (solute carrier family 22 member 16)
- FAM156A (family with sequence similarity 156 member A)
- FN3K (fructosamine 3 kinase)
- FEN1 (flap structure-specific endonuclease 1)
- CPOX (coproporphyrinogen oxidase)
- PRKAR2B (protein kinase cAMP-dependent type II regulatory subunit beta)
- MCM7 (minichromosome maintenance complex component 7)
- PRSS21 (serine protease 21)
- SPTA1 (spectrin alpha, erythrocytic 1)
- SPC24 (SPC24 component of NDC80 kinetochore complex)
- FECH (ferrochelatase)
- POLE2 (DNA polymerase epsilon 2, accessory subunit)
- CHD1L (chromodomain helicase DNA binding protein 1 like)
- CDCA8 (cell division cycle associated 8)
- MYB (MYB proto-oncogene, transcription factor)
- SLC25A21 (solute carrier family 25 member 21)
- FBXO43 (F-box protein 43)
- CRYBA4 (crystallin beta A4)
- BCKDHA (branched chain keto acid dehydrogenase E1 subunit alpha)
- ATAD5 (ATPase family AAA domain containing 5)
- GINS2 (GINS complex subunit 2)
- FANCI (FA complementation group I)
- NME2 (NME/NM23 nucleoside diphosphate kinase 2)
- SPTB (spectrin beta, erythrocytic)
- CDC20 (cell division cycle 20)
- HAUS4 (HAUS augmin like complex subunit 4)
- OIP5 (Opa interacting protein 5)
- SAPCD1 (suppressor APC domain containing 1)
- MCM5 (minichromosome maintenance complex component 5)
- CENPH (centromere protein H)
- THOC3 (THO complex subunit 3)
- KIF15 (kinesin family member 15)
- EXO1 (exonuclease 1)
- CCDC15 (coiled-coil domain containing 15)
- MND1 (meiotic nuclear divisions 1)
- RNASEH2A (ribonuclease H2 subunit A)
- GYPB (glycophorin B (MNS blood group))
- SUPT4H1 (SPT4 homolog, DSIF elongation factor subunit)
- EMID1 (EMI domain containing 1)
- CCNA2 (cyclin A2)
- TFR2 (transferrin receptor 2)
- POC1A (POC1 centriolar protein A)
- BLVRB (biliverdin reductase B)
- MRPL38 (mitochondrial ribosomal protein L38)
- SCO2 (synthesis of cytochrome C oxidase 2)
- TYMS (thymidylate synthetase)
- HBQ1 (hemoglobin subunit theta 1)
- UROD (uroporphyrinogen decarboxylase)
- ZNF492 (zinc finger protein 492)
- NEIL3 (nei like DNA glycosylase 3)
- DEPDC1B (DEP domain containing 1B)
- XRCC2 (X-ray repair cross complementing 2)
- CLN6 (CLN6 transmembrane ER protein)
- UHRF1 (ubiquitin like with PHD and ring finger domains 1)
- EPOR (erythropoietin receptor)
- ASF1B (anti-silencing function 1B histone chaperone)
